Organism: Homo sapiens
Source: miEAA, miRPathDB GO Biological process mature

microRNAs (8):
hsa-miR-101-3p, hsa-miR-140-5p, hsa-miR-143-3p, hsa-miR-144-3p, hsa-miR-29a-3p, hsa-miR-29b-1-5p, hsa-miR-29b-3p, hsa-miR-574-3p

microRNA set: head morphogenesis
